Organism: Danio rerio
Source: Alliance of Genome Resources disease annotations
Evidence codes: IEA electronic annotation

Associated genes (1):
- wnt10b (wingless-type MMTV integration site family, member 10b): implicated via orthology, IEA based on WNT10B (Hsa)

Disease: split hand-foot malformation 6
A split-hand/foot malformation that has material basis in homozygous mutation in the WNT10B gene on chromosome 12q13.
Identifier: DOID:0090026
Synonyms: Ectrodactyly, Autosomal Recessive; SHFM6
Parent terms: is a autosomal recessive disease; is a split hand-foot malformation
